Gene list: PMC3180192__F2
Species: Homo sapiens
Database: Harmonizome dataset PFOCR Pathway Figure Associations 2023
Description: TGFB pathway genes in iMYC cells (Pathway Figure Optical Character Recognition, )
Study: PMC3180192
Link: https://pfocr.wikipathways.org/figures/PMC3180192__F2.html
Set type: pathway

Genes (21):
- BAMBI (BMP and activin membrane bound inhibitor)
- COL12A1 (collagen type XII alpha 1 chain)
- COL1A1 (collagen type I alpha 1 chain)
- COL4A2 (collagen type IV alpha 2 chain)
- CTDSPL (CTD small phosphatase like)
- DCN (decorin)
- FMOD (fibromodulin)
- HTRA1 (HtrA serine peptidase 1)
- INHBA (inhibin subunit beta A)
- LUM (lumican)
- MGP (matrix Gla protein)
- RHOD (ras homolog family member D)
- ROR2 (ROR family WNT receptor 2)
- SERPINE1 (serpin family E member 1)
- SERPINE2 (serpin family E member 2)
- SMAD1 (SMAD family member 1)
- STAT3 (signal transducer and activator of transcription 3)
- TGFBR1 (transforming growth factor beta receptor 1)
- TGFBR3 (transforming growth factor beta receptor 3)
- TNFRSF11B (TNF receptor superfamily member 11b)
- ZFP36 (ZFP36 zinc finger CCCH-type)
